# Reduced amygdala volume

Organism: Homo sapiens
Source: Human Phenotype Ontology gene annotations

A decrease in the volume (size) of the amygdyla.

Genes with this phenotype in their diseases (1):
- CLCN3 (Cl-/H+ antiporter 3): neurodevelopmental disorder with seizures and brain abnormalities (OMIM:619517, 2/2)

Identifier: HP:0025444
Synonyms: Decrease in amygdala volume
Parent terms: is a Abnormal amygdala morphology
